regulation of hippocampal neuron apoptotic process (GO:0110089)
Homo sapiens, miEAA, GO Annotations indirect mature

microRNAs (1):
hsa-miR-34a-5p
